Organism: Homo sapiens
Source: ChEA3 tissue library, hematopoietic
Content: genes co-expressed with the factor in samples of this tissue

Co-expressed genes (300):
SLC10A6, RP3-477O4.5, EIF3KP1, AC127391.3, NKAPP1, PDE7B, SH2D3A, RP11-60E8.4, RP3-509I19.6, PLPP2, FN3K, AC006116.20, GLS2, GSTT4, RP11-1217F2.21, PRR23C, LRRC74B, LRRC36, ZNF431, PCDHGA8, STAC2, PRSS27, SSTR2, PDLIM3, HMGB1P39,
LYPD5, PTTG1P1, RP11-340I6.5, CDK18, RPL12P44, GGT6, IQANK1, COQ4, PLA2G2D, AC073065.3, KB-1980E6.2, PPP5D1P, CACNG8, THNSL2, MPZ, EXTL3, MOGAT3, ZPLD1, RP11-643A5.1, AC062016.3, RPS26P24, E2F6P3, NAP1L6P, DACT3, C1DP4,
USHBP1, TMEM130, IYD, KRT18P1, CHST6, SIRT5, SULT1C2P2, FMN2, FAM153B, ADAM29, FAAP24, MLKL, RP1-20N2.7, RHPN2, LINC03042, RP11-510I21.1, SERPINA6, RPSAP65, FBXO24, NICN1, TINAG, MOBP, CTD-2351A8.1, TACC2, OR10A3,
TIPE1, SLC25A23, CA5A, ZIM3, RP11-111G20.3, OSTF1P1, BNIP3P37, GREB1, RBM22P2, STMND1, NFU1P2, KLF17P2, KLHL26, MIA2, ZNF843, HMGB1P19, SLC9C1, AC009310.1, CIB4, ZNF713, DENND2A, ACOXL, SLC7A14, FBXW10, SULT2A1,
MYH7B, YWHAQP5, ZNF774, KSR2, DRAXIN, TLCD2, SLC1A2, SLC1A6, RP11-18O15.1, DISP2, PDP2, NPFFR1, PCDHGB8P, SLC28A2, ZNF483, TMEM52B, CFAP74, NMNAT1, ITIH5, AIPL1, RP11-274B18.3, CDH18, SCML2, SLC60A2, ASB18,
AC016712.1, ACP7, CNKSR3, EBF1, NUBPL, LRTOMT, ZNF716, NPAP1, CTC-543D15.1, SLC29A4, PYROXD1, CYP4V2, ATCAY, KIR3DX1, ZNF283, CPT1C, HES2, AKR1D1, CLCN2, RP11-382D8.5, PIGR, RFTN2, ZNF556, RP11-386I23.1, RNF207,
DMWD, TSPAN10, LLNLF-187D8.1, GLB1L3, YWHAQP9, HSPA2, OR4K11P, HAP1, EIF5AP2, ST8SIA1, RILPL1, CLUHP6, LGI1, AC009967.3, AC005281.1, MYO15A, VSTM4, RP11-142I2.1, SLC47A1, CCDC40, PGAM4P2, TCF23, RP11-335M9.1, PSMA6P1, RNF222,
SLC47A1P1, RP11-270M14.1, PDE4C, RIMS2, WNT9B, RP11-648O15.1, RP13-36G14.3, GALR1, DSG3, FFAR4, ZNF971P, AC104634.3, DOCK8-AS1, MMP16, HSPE1P9, SCIN, MTND2P11, RP13-130D24.1, ZFP14, KCNJ5, SCN3B, PLA2G10, PRKN, RAD51C, HAMP,
ZNF519, TRIM36, ZNF382, ZNF674, ZNF114, ACBD7, AL365202.1, KCNH6, TSLIG3C, PRELID3BP11, DNAL1, SYNPO2L, ZNF793, PROSER3, FBXO27, FAM9C, CTD-2206N4.4, MPLKIP, TYRO3, SPIRE2, EFCAB6, RERG, MIOX, ADAMTS4, TMEM266,
SIGLEC11, TNNT2, PCDHB9, AC090154.1, UEVLD, ATP6V0D2, RP11-347C12.3, NXN, ARHGAP8, STRA6, PYGM, PCDHA9, PTK6, ASRGL1, ZNF527, CFAP221, TUBB4AP1, CX3CL1, AS3MT, ZFPM2, KCTD19, FAM161A, ZBTB8B, ATP1B4, OR13I1P,
SPRYD4, FAM227A, OR51I2, UBXN8, LA16C-60G3.5, LRRC74BNL, RP11-354K4.1, RBFOX3, ZNF969P, CTD-2547L16.3, C3orf70, MTND4P30, GIPR, AL645728.1, SAMD5, RIMKLA, ATP6AP1L, RP11-809N15.3, TFAP4, RGS9, PRELP, MAS1, CLDN4, RP11-15G8.1, MTFMT,
RPS24P12, ZNF624, CLBA1, GJC1, SV2C, TRIM73, CA6, WDR17, LINC02898, DENND2C, IL12RB1, RP11-266I3.1, RAD23BP1, MKRN9P, PRR27, GTF2IRD1, PLA2G4D, PLXDC1, ERN2, CHRNB4, KLHL27, RP1-261G23.4, ZDHHC24, SLC24A2, MTND4P4

Transcription factor: ZNF790 (zinc finger protein 790)
